CYP3A4 messenger RNA (CYP3A4 mRNA)
Therapeutic Target Database, clinical trial target

Gene: CYP3A4
Synonyms: Taurochenodeoxycholate 6-alpha-hydroxylase (mRNA); Quinine 3-monooxygenase (mRNA); P450-PCN1 (mRNA); Nifedipine oxidase (mRNA); NF-25 (mRNA); HLp (mRNA); Cytochrome P450-PCN1 (mRNA); Cytochrome P450 NF-25 (mRNA); Cytochrome P450 HLp (mRNA); Cytochrome P450 3A4 (mRNA); Cytochrome P450 3A3 (mRNA); CYPIIIA4 (mRNA); CYPIIIA3 (mRNA); CYP3A3 (mRNA); Albendazole sulfoxidase (mRNA); Albendazole monooxygenase (sulfoxide-forming) (mRNA); 1,8-cineole 2-exo-monooxygenase (mRNA)
Class: mRNA target
EC number: EC 1.14.14.-
Function: In liver microsomes, this enzyme is involved in an NADPH-dependent electron transport pathway. It performs a variety of oxidation reactions (e. g. caffeine 8-oxidation, omeprazole sulphoxidation, midazolam 1'-hydroxylation and midazolam 4-hydroxylation) of structurally unrelated compounds, including steroids, fatty acids, and xenobiotics. Acts as a 1,8-cineole 2-exo-monooxygenase. The enzyme also hydroxylates etoposide. Catalyzes 4-beta-hydroxylation of cholesterol. May catalyze 25-hydroxylation of cholesterol in vitro. Catalyzes sulfoxidation of the anthelmintics albendazole and fenbendazole. Cytochromes P450 are a group of heme-thiolate monooxygenases.

Drugs by highest clinical status
Phase 2: AVI-4557
